Organism: Rattus norvegicus
Source: Alliance of Genome Resources disease annotations
Evidence codes: IEA electronic annotation

Associated genes (2):
- Cdh23 (cadherin-related 23): implicated via orthology, IEA based on CDH23 (Hsa), Cdh23 (Mmu)
- Pcdh15 (protocadherin related 15): implicated via orthology, IEA based on PCDH15 (Hsa)

Disease: Usher syndrome type 1D
An Usher syndrome type 1 that has material basis in homozygous or compound heterozygous mutation in the CDH23 gene on chromosome 10q22.
Identifier: DOID:0110831
Synonyms: USH1D; Usher syndrome, type ID
Parent terms: is a digenic disease; is a Usher syndrome type 1
